# NKX2-8 (NK2 homeobox 8)

Organism: Homo sapiens
Source: ChEA3 tissue library, fibroblast
Content: genes co-expressed with the factor in samples of this tissue

Co-expressed genes (300):
IL9RP3, KRT18P42, KRT18P25, FTCD, KRT18P20, CFAP251, DHRS2, ZNF493, RP11-175P19.2, TTL, BTF3L4P4, XRCC6P4, FEM1A, RP11-671E7.1, PPIAP31, SFTA3, ZNF98, HNRNPA1P38, HNRNPA1P39, RP11-760D2.10, NIFKP1, SUMO2P6, PHB1P7, ZNF723, IBA57,
RPS27P29, NPM1P45, RPL7P48, OR7E19P, PSG9, KRT18P33, SUMO2P17, NKX2-1, SLC4A1, TOMM20P1, C1QL4, AC002075.4, RPS4XP6, KRT18P2, RP11-430L17.1, AK6P2, HNRNPA1P28, RP11-568G20.2, CFL1P3, VDAC1P5, HNRNPA1P57, AC005229.7, AC073465.1, CHCHD3P3, CHMP4BP1,
VDAC1P6, SUMO3, CTD-2347I17.1, RP11-159H22.1, RP11-613E4.5, RP11-99E15.3, LHX2, KRT18P36, HNRNPA1P50, RP11-300D11.3, ZNF727, PAICSP2, H2AC18, GM2AP1, EEF1A1P42, RP11-312J18.5, HNRNPA3P3, KRT86, AC002069.5, HMGB1P13, AC016712.2, RPS4XP2, CBX3P5, ZFP30, RPF2P1,
AC138744.2, ZNF734P, CBX3P1, THRAP3P1, RPS4XP22, RP11-153M3.1, BOD1P1, GS1-410F4.5, EIF2S3B, KRT18P44, RP11-193H5.2, BANF1P3, RP11-490H24.5, NIPA2P4, POTEB, CASP3P1, RP11-534L20.4, PPIAP26, IPPKP1, ZNF699, PSMA6P4, BIRC8, H2BP2, AC138645.2, RP11-788M5.3,
RP11-416N13.1, TAB3P1, ACTBP11, CTC-281F24.2, RP11-516A11.1, PGAM1P10, HNRNPA3P14, RPL13P, RPS6P25, ZNF729, HMGB1P12, H2BC12, ESCO2, ENO1P1, RP11-97C18.1, RPA2P3, RP11-129H15.4, GAPDHP60, BTF3P10, RP11-561N12.2, RPL6P12, RPL32P31, EIF4HP1, RP11-1100L3.4, RP11-7D5.2,
CTBP2P5, TMX2-CTNND1, ANKRD1, SUB1P2, KRT8P44, SMARCE1P3, ZFYVE9P1, AC006539.2, CLIC4P2, ELOCP3, CTD-2063L20.1, MSH2, SPTLC1P1, RP11-420K14.1, MYOM2, RP11-84H6.1, HSP90AB3P, PIGUP1, RP11-297L17.6, HMGB1P11, KRT18P34, RPS27P27, TPM3P2, CICP17, TPM3P7,
PRMT1P1, RP11-110J1.2, CCDC144NL, EEF1A1P13, PKMP1, FCF1P10, RP11-382J24.2, TUBB1, CCT5P2, RP11-79L9.2, UBE2MP1, RPS10P28, CTAGE3P, RPL7AP6, PPIAL4A, HMGA1P8, RPL36A-HNRNPH2, H3C8, RPSAP9, RPL19P21, MSH6, PRPH, H2BC27P, RP11-451H23.2, H2BC8,
RP11-707G14.8, MYL6P5, AC010894.4, AC002310.17, THAP12P8, RP3-375P9.2, CCT5P1, OGFR, RP11-325P15.2, ATF6, TTC4P1, ZNF730, BCHE, HSPA9P1, CTD-2410N18.5, CAP1P2, RP11-511B7.1, AHCYP4, CTD-2647E9.1, KRT18P38, TP53AIP1, CNN2P12, CTD-3233P19.7, CDC42P6, KRT87P,
RP11-24M17.3, AC083873.4, RP11-535M15.2, ALPG, PFDN6, HNRNPA1P18, RP11-697N18.2, CTD-2116N17.1, AC136289.1, PCNPP5, RP11-1094M14.8, PA2G4P4, EIF4A2P4, SNURF, SLC9A3P2, CCDC92B, SLX9P1, HADHAP1, GRAMD1B, MESTP3, ZNF733P, PMS2P11, KRT18P66, AC009065.1, ILF2P2,
NPM1P9, HNRNPA1L3, H3C15, H3C14, RPSAP75, PNLIPRP1, RPS3AP52, MPPED2, RPL23AP2, ZNF676, RP11-626A5.2, RP11-419M24.5, RP11-335F8.2, RP11-641A6.5, CSF2RA, RPL12P33, NPM1P29, HNRNPA1P51, RPL23AP71, ARF1P2, RP11-281J9.1, TLX3, MKRN4P, LRPPRC, DPPA4,
HSPD1P9, NOS2, H1-2, HLA-K, PSG8, MTHFD2P5, RPL7P21, ZNF679, ZNF738, H1-4, H2AC6, PA2G4P1, CBX3P9, KRT18P61, LDHAP7, RPL13P2, KRT18P16, H2BC5, RP11-706O15.8, HIGD1AP1, HNRNPA1P71, RP11-32B5.1, CNN2P7, PTGES3P3, RRP1,
TPI1P1, UBBP4, RANP6, HNRNPA3P6, SEPTIN7P8, RP1-102G20.4, AC092569.2, RP11-889L3.1, RP11-501C14.9, RP11-356M20.2, ERP29P1, RPS10P14, PSMC1P10, COX7BP1, RPL21P108, KRT18P32, RP11-831H9.11, C2orf78, RP11-274B21.12, RPS10-NUDT3, AC009518.2, RRM2P3, VDAC1P8, XRCC6P2, EEF1A1P16
